Organism: Homo sapiens
Source: Harmonizome dataset GO Biological Process Annotations 2015
Set type: biological process

Genes (81):
ACVRL1 WIZ H3-4 RRM2 PPP5C GCH1 C1QTNF1 RIPK1 ILK NLGN1 P2RX1 COL1A2 STK11 MAP2K1 COL6A2 YWHAB IGF1R C1QTNF6 FADD SCUBE3 RIPK3 STXBP3 PDSS1 SQSTM1 GRB2
C1QTNF2 IDE CTNNA1 ANXA2 PRKCZ SEPTIN11 PRKAG1 HRAS CHRNA2 BIRC3 SEPTIN7 HBE1 KCNH7 HBB TSC1 MED24 PCBD2 ALDOC FGFRL1 KCNAB2 LIMS1 CHMP2A GCHFR GLRB CNGB1
ADIPOQ P2RX6 P2RX2 TNFRSF1A CHRNB2 TRADD S100A10 COL1A1 SEPTIN9 TSC2 BRAF PPP2CA PDSS2 CAB39 RRM1 JUP PRKAA1 CASP8 INSR CTNNB1 ITPR3 LRP4 KCNC2 CHRNB3 PCBD1
PRKAB1 BIRC2 MAGI2 TRAF2 BAG4 COL6A1

Gene list: protein heterooligomerization
The process of creating protein oligomers, compounds composed of a small number, usually between three and ten, of component monomers that are not all identical. Oligomers may be formed by the polymerization of a number of monomers or the depolymerization of a large protein polymer. (Gene Ontology, GO_0051291)
Link: http://amigo.geneontology.org/amigo/term/GO:0051291
